Attenuated Familial Adenomatous Polyposis
Homo sapiens, Rat Genome Database disease ontology annotations

Identifier: DOID:9006802
Synonyms: AFAP; Familial Adenomatous Polyposis, Attenuated
Parent terms: is a familial adenomatous polyposis
Evidence codes: IAGP association of genotype and phenotype

Genes annotated directly (1):
- APC (APC regulator of Wnt signaling pathway): IAGP from ClinVar PMID:11257105
